Organism: Mus musculus
Source: Alliance of Genome Resources curated wild-type expression
Aspect: anatomical structure

Genes expressed here (66):
- Adam11 (a disintegrin and metallopeptidase domain 11): (TS28, RNA in situ) PMID:12088751
- Adcy1 (adenylate cyclase 1): (TS28, RNA in situ) PMID:15844169
- Adora2b (adenosine A2b receptor): (TS28, knock-in reporter) PMID:28238550
- Agrp (agouti related neuropeptide): (TS28, RNA in situ) PMID:27080622; (TS28, knock-in reporter) PMID:25855171
- Ahi1 (Abelson helper integration site 1): (TS28, immunohistochemistry) PMID:18785627
- Amhr2 (anti-Mullerian hormone type 2 receptor): (TS28, immunohistochemistry) PMID:26753790
- Atrnl1 (attractin like 1): (TS28, RNA in situ) PMID:14531729
- Bmp4 (bone morphogenetic protein 4): (TS28, knock-in reporter) PMID:28238550
- Bmp7 (bone morphogenetic protein 7): (TS28, knock-in reporter) PMID:28238550; (TS28, RNA in situ) PMID:28238550
- Bst1 (bone marrow stromal cell antigen 1): (TS28, immunohistochemistry) PMID:28340569
- Bsx (brain specific homeobox): (TS28, RNA in situ) PMID:14678827
- C1ql3 (C1q-like 3): (TS28, RNA in situ) PMID:20525073
- Calcr (calcitonin receptor): (TS28, RNA in situ) PMID:29522093; (TS28, knock-in reporter) PMID:29522093
- Cartpt (CART prepropeptide): (TS28, RNA in situ) PMID:27080622; (TS28, immunohistochemistry) PMID:27080622
- Cbln2 (cerebellin 2 precursor protein): (TS28, RNA in situ) PMID:16930405
- Cbln4 (cerebellin 4 precursor protein): (TS28, RNA in situ) PMID:16930405
- Cited1 (Cbp/p300-interacting transactivator with Glu/Asp-rich carboxy-terminal domain 1): (TS28, RNA in situ) PMID:17047318; (TS26, RNA in situ) PMID:17047318; 2 more
- Cul5 (cullin 5): (TS28, knock-in reporter) PMID:30269386; (TS27, knock-in reporter) PMID:30269386
- Efna5 (ephrin A5): (TS27, RNA in situ) PMID:10781950; (TS28, RNA in situ) PMID:10781950
- Elmo3 (engulfment and cell motility 3): (TS28, RNA in situ) PMID:31521773
- Esr1 (estrogen receptor 1 (alpha)): (TS27, immunohistochemistry) PMID:10880989
- Fto (FTO alpha-ketoglutarate dependent dioxygenase): (TS28, RNA in situ) PMID:18256137
- Gad1 (glutamate decarboxylase 1): (TS28, RNA in situ) PMID:25322942
- Ghrh (growth hormone releasing hormone): (TS28, RNA in situ) PMID:8543156; (TS28, RNA in situ) PMID:14678827
- Gpr50 (G-protein-coupled receptor 50): (TS28, immunohistochemistry) PMID:22860215
- Gzmk (granzyme K): (TS27, RNA in situ) PMID:10407175; (TS28, RNA in situ) PMID:10407175
- H13 (histocompatibility 13): (TS28, RNA in situ) PMID:12972007; (TS28, RNA in situ) PMID:16730383
- H1f10 (H1.10 linker histone): (TS28, immunohistochemistry) PMID:28766996
- Hap1 (huntingtin-associated protein 1): (TS28, RNA in situ) PMID:10713390
- Hspb8 (heat shock protein family B (small) member 8): (TS28, RNA in situ) PMID:22213583
- Kirrel3 (kirre like nephrin family adhesion molecule 3): (TS28, RNA in situ) PMID:15908127
- Kiss1 (KiSS-1 metastasis-suppressor): (TS28, RNA in situ) PMID:24130552; (TS28, knock-in reporter) PMID:21914775
- Lepr (leptin receptor): (TS26, RNA in situ) PMID:10854577; (TS28, RNA in situ) PMID:10854577; 1 more
- Lhx6 (LIM homeobox protein 6): (TS27, RNA in situ) PMID:10393337
- Lingo1 (leucine rich repeat and Ig domain containing 1): (TS28, immunohistochemistry) PMID:18186492; (TS27, immunohistochemistry) PMID:18186492
- Lsamp (limbic system-associated membrane protein): (TS28, knock-in reporter) PMID:24633737
- Map2k4 (mitogen-activated protein kinase kinase 4): (TS28, immunohistochemistry) PMID:10095085
- Mc3r (melanocortin 3 receptor): (TS28, knock-in reporter) PMID:30541071
- Med1 (mediator complex subunit 1): (TS28, RNA in situ) PMID:12270043
- Mirlet7d (microRNA let7d): (TS27, RNA in situ) PMID:31653921; (TS24, RNA in situ) PMID:31653921
- Ndn (necdin, MAGE family member): (TS28, immunohistochemistry) PMID:24039599
- Npy (neuropeptide Y): (TS28, RNA in situ) PMID:27080622
- Npy1r (neuropeptide Y receptor Y1): (TS28, RNA in situ) PMID:9722158
- Npy2r (neuropeptide Y receptor Y2): (TS28, RNA in situ) PMID:9722158
- Npy5r (neuropeptide Y receptor Y5): (TS28, RNA in situ) PMID:9722158
- Nwd1 (NACHT and WD repeat domain containing 1): (TS28, immunohistochemistry) PMID:30004576
- Otp (orthopedia homeobox): (TS28, RNA in situ) PMID:14678827
- Plagl1 (pleiomorphic adenoma gene-like 1): (TS28, RNA in situ) PMID:11578877
- Podxl (podocalyxin-like): (TS28, RNA in situ) PMID:15661640
- Pomc (pro-opiomelanocortin-alpha): (TS28, RNA in situ) PMID:27080622
- Rpgrip1l (Rpgrip1-like): (TS28, RNA in situ) PMID:18256137
- Rtn4 (reticulon 4): (TS28, immunohistochemistry) PMID:22860215
- Scg5 (secretogranin V): (TS28, RNA in situ) PMID:7824189
- Sema4f (sema domain, immunoglobulin domain (Ig), TM domain, and short cytoplasmic domain): (TS28, immunohistochemistry) PMID:21945643
- Slc17a5 (solute carrier family 17 (anion/sugar transporter), member 5): (TS28, immunohistochemistry) PMID:16023578
- Slc29a4 (solute carrier family 29 (nucleoside transporters), member 4): (TS28, immunohistochemistry) PMID:17408864; (TS28, RNA in situ) PMID:17408864
- Sox3 (SRY (sex determining region Y)-box 3): (TS28, immunohistochemistry) PMID:23665444
- Sst (somatostatin): (TS28, RNA in situ) PMID:14678827
- Sv2a (synaptic vesicle glycoprotein 2a): (TS28, immunohistochemistry) PMID:23937191; (TS27, immunohistochemistry) PMID:23937191
- Tbx3 (T-box 3): (TS26, knock-in reporter) PMID:32694784; (TS28, RT-PCR) PMID:32694784; 3 more
- Tnk2 (tyrosine kinase, non-receptor, 2): (TS28, RNA in situ) PMID:16750431; (TS27, RNA in situ) PMID:16750431
- Tspyl2 (TSPY-like 2): (TS28, immunohistochemistry) PMID:16374801
- Tub (TUB bipartite transcription factor): (TS28, RNA in situ) PMID:9700199
- Txnl1 (thioredoxin-like 1): (TS28, immunohistochemistry) PMID:16438969
- Usp8 (ubiquitin specific peptidase 8): (TS28, immunohistochemistry) PMID:20633544
- Wfs1 (wolframin ER transmembrane glycoprotein): (TS28, RNA in situ) PMID:24694561; (TS27, RNA in situ) PMID:24694561

Structure: arcuate nucleus
Identifier: EMAPA:35142
Parent terms: is a hypothalamic nucleus; part of hypothalamus periventricular zone
